Organism: Homo sapiens
Source: DisGeNET, all sources
Class: Neoplastic Process; Experimental Model of Disease

Score 0.1 to 0.3 (1):
DPYD

Score below 0.1, mostly text-mined (5):
IGHE, IL2RG, KRT8, TIMP2, KRT8P3

Disease: Sarcoma, Yoshida
UMLS: C0036224
